Relations of Homo sapiens CHD9 in MSigDB transcription factor motif sets, through Pathway Commons

CHD9 has its expression controlled by POU2F1.